Organism: Candida albicans SC5314
Source: Candida Genome Database phenotype annotations

Genes whose perturbation gives this phenotype (3):
- ALI1 (Ali1p): null, homozygous diploid, classical genetics PMID:26087349
- MCI4 (Mci4p): null, homozygous diploid, classical genetics PMID:26087349
- CAALFM_C101010WA (uncharacterized protein): null, homozygous diploid, classical genetics PMID:26087349

Phenotype: resistance to chemicals: decreased (glucitol)
Parent terms: is a resistance to chemicals: decreased
